CCL2
Homo sapiens, Harmonizome dataset DGIdb Drug Targets 2026

chemokine (C-C motif) ligand 2. This gene is one of several cytokine genes clustered on the q-arm of chromosome 17. Chemokines are a superfamily of secreted proteins involved in immunoregulatory and inflammatory processes. The superfamily is divided into four subfamilies based on the arrangement of N-terminal cysteine residues of the mature peptide. This chemokine is a member of the CC subfamily which is characterized by two adjacent cysteine residues. This cytokine displays chemotactic activity for monocytes and basophils but not for neutrophils or eosinophils. It has been implicated in the pathogenesis of diseases characterized by monocytic infiltrates, like psoriasis, rheumatoid arthritis and atherosclerosis. It binds to chemokine receptors CCR2 and CCR4. [provided by RefSeq, Jul 2013] (NCBI Entrez Gene Database, 6347)

Link: https://dgidb.org/results?searchType=drug&searchTerms=CCL2
Set type: drug
Association: protein-drug associations by data aggregation and curation
Measurement: association by data aggregation

Genes (3):
- CCR3 (C-C motif chemokine receptor 3)
- CCR2 (C-C motif chemokine receptor 2)
- CCR5 (C-C motif chemokine receptor 5)
